# G protein-coupled receptor signaling pathway, coupled to cyclic nucleotide second messenger

Organism: Drosophila melanogaster
Source: Gene Ontology annotations
Aspect: biological process
Evidence codes: IBA biological aspect of ancestor

A G protein-coupled receptor signaling pathway in which the signal is transmitted via the activation or inhibition of a nucleotide cyclase activity and a subsequent change in the concentration of a cyclic nucleotide.

Genes annotated directly: involved in, IBA (9):
5-HT1A 5-HT1B 5-HT2A 5-HT2B 5-HT7 Dop1R1 mAChR-A mAChR-B Oamb

Identifier: GO:0007187
Synonyms: G protein signaling, coupled to cyclic nucleotide second messenger; G protein signalling, coupled to cyclic nucleotide second messenger; G-protein coupled receptor signaling pathway, coupled to cyclic nucleotide second messenger; G-protein signaling, coupled to cyclic nucleotide second messenger; G-protein signalling, coupled to cyclic nucleotide second messenger; GPCR signaling pathway via cyclic nucleotide second messenger
Parent terms: is a G protein-coupled receptor signaling pathway
